# PMC5752532-oncotarget-08-109436-s004.xlsx-Cancer Vs Normal-up-RNA Transport

Organism: Homo sapiens
Source: Enrichr library Rummagene signatures
Set type: gene sets mined from supplementary tables of open-access papers
Resource: https://rummagene.com/

Labelled up (26):
- EIF2S2 (eukaryotic translation initiation factor 2 subunit beta)
- XPO1 (exportin 1)
- GEMIN2 (gem nuclear organelle associated protein 2)
- NXT2 (nuclear transport factor 2 like export factor 2)
- NUP43 (nucleoporin 43)
- NUP133 (nucleoporin 133)
- NUP155 (nucleoporin 155)
- EIF2B2 (eukaryotic translation initiation factor 2B subunit beta)
- MAGOH (mago homolog, exon junction complex subunit)
- UPF2 (UPF2 regulator of nonsense mediated mRNA decay)
- PAIP1 (poly(A) binding protein interacting protein 1)
- NUP107 (nucleoporin 107)
- EIF2S3 (eukaryotic translation initiation factor 2 subunit gamma)
- NCBP1 (nuclear cap binding protein subunit 1)
- NUP153 (nucleoporin 153)
- NUP42 (nucleoporin 42)
- MAGOHB (mago homolog B, exon junction complex subunit)
- NUP160 (nucleoporin 160)
- NUP93 (nucleoporin 93)
- NUP58 (nucleoporin 58)
- EIF2S1 (eukaryotic translation initiation factor 2 subunit alpha)
- NXT1 (nuclear transport factor 2 like export factor 1)
- EIF2B1 (eukaryotic translation initiation factor 2B subunit alpha)
- NUP205 (nucleoporin 205)
- EIF2S3B (eukaryotic translation initiation factor 2 subunit gamma B)
- UPF1 (UPF1 RNA helicase and ATPase)

Study: PMC5752532
